Muscle, Skeletal
Homo sapiens, Enrichr library PhenGenI Association 2021

Set type: genes mapped to variants associated with a trait
Resource: https://www.ncbi.nlm.nih.gov/gap/phegeni

Genes (332):
RBBP6P1 BRD2 SBF2-AS1 RAB9BP1 ALOX12B COXFA4 CLEC17A LRRTM1 ZFHX2 E2F7 ZWINT RPL23AP59 SLC22A3 ZGLP1 ARL2BPP7 RRAS2 PLA2G4A ATL1 PCDHAC2 MANCR LINC01250 FAM169BP IRAK1BP1 DHRS7C VIP
MYRIP GALNT18 RNA5SP321 FRAS1 PCDHA10 ISCA1P6 RPL34P25 PTCHD4 STOX2 RNU4-3P SMIM23 PCTP NELL1 SIRPA RPL15P22 ST8SIA1 RARB CNTN4 SNORA70C KRT8P20 TMEM18 LETR1 GDNF CCBE1 ADAM12
UNC13C LOC101930053 LOC101928989 PPP1R1C LDB2 CCL26 SPTLC1P2 KCTD10 LINC01619 SI MIR4294 GAPDHP21 LINC01176 MCTP1 PCDHA8 SLIT3 NFATC1 OR51A2 MRPL50P1 YWHAZP5 GLIS1 ACSBG1 FGF18 PCDHA2 SOX5
MSC AGTPBP1 DST RNA5SP208 ODAD2P1 RBFOX1 GTF3AP4 LOC158435 LRIF1 TRAPPC2P2 LINC01115 RHOJ LINC01152 BMAL1 TM4SF4 LOC101929544 HMGN1P22 MTND3P4 VWF TSPAN2 PDGFRL LOC728095 PDE4D MTND5P21 RPS14P4
NPAS3 CASC17 KDM4C UQCRHP3 NDST3 KCNT2 LINC00351 MYT1L-AS1 TENM4 DCHS2 FAM174A RPS28P7 PCDHA5 PPIGP1 CFAP144P1 ART2P GALNT10 NCAPD3 UBE2WP1 NAMPT PCDHA13 YIPF1 SAP30L-AS1 EMCN MN1
SMLR1 PCDHA9 COX6A1P1 LOC101927502 COL22A1 PCDHB2 DKFZP586I1420 GABRB1 NAV3 FHOD3 OSBPL9 ZDHHC20P1 MTND2P30 SMIM21 EEF1A1P37 CCND3 RPL21P36 PCDHB3 LINC01122 MYH15 RNA5SP472 PCDHA3 NAALADL2 KCNK9 LMNTD1
LINC00624 ANKFN1 ATP10A RPS3AP17 GRM8 SYCP1 MIR1263 RPL37P7 LINC01019 SLC6A6 AGAP3 LINC01426 ADGRB3 RPL39P30 MIR4300 NACAP2 PINX1 THTPA AUTS2 PTN RPL31P55 GALNTL6 FZD7 FLVCR2 HSPA8P8
EGLN3 TMEM200A ZNF32-AS2 MIR3201 RPL7P45 NT5C3AP1 CDH12 ZNF586 SMAD5-AS1 GAPDHP53 MIR4460 PLB1 ADAMTS19 TMEM158 C11orf24 ITPR1 SDCCAG8 EIF1B-AS1 GRM7 PRDM5 GBX1 RPL21P16 FAM53B OR6E1P CMTM8
LOC339666 CTXN3 ARL6IP1P3 MCTP2 CCL24 VTRNA2-1 USP43 LARS2 CPEB3 KIF4B PCDHA11 ZNF516 EEF1A1P21 ETS1 LOC400622 TRAPPC11 CNBD1 HHIP TRP-AGG5-1 LRRTM4 CCDC71L BCL2L11 LINC00507 FAM149B1P1 LMCD1-AS1
TCERG1L TCP1P3 PCBP3 OSMR FHIT PIK3C2A C10orf90 LINC01533 PCDHA6 FLJ33581 HNRNPA1P56 RPS27AP16 PCDHA12 ZNF776 RPL35AP22 LINC00320 HNRNPA3P4 DIO1 RFTN1 CYCSP6 ARVCF CHN2 NIPA2 DPP6 MTND4P25
RPS3AP1 CHD1L ZNF415 THSD7A HCG4P11 PPP3R2 PCDHA4 SAR1AP3 BTF3L4P3 MIR548P CDH8 RPL22P7 LYST CYFIP1 PTPRD TAFA5 SRI DGKH LINC01216 VSTM4 SBF2 ZNF106 MARCHF5 TDRD3 SIRPB3P
SLC22A2 CDK15 TUBB4BP7 ANKRD26 MEI4 ANKRD36 ITPRID2 FOXL1 HNRNPA3P1 PDE11A IGF1R TRPC7 SOBP ATP6V1G1P7 TNFAIP3 PCDHA1 PDE2A SNAR-H MR1 CCDC88C HNRNPA1P58 RPL26P2 SFRP2 ST8SIA4 KIRREL3-AS3
LINC00703 EVA1A LMAN1 SCML4 ANLN PSMC1P8 KCNT1 DOCK1 RASSF10 CSMD3 RPL26P5 PCDHA7 LINC01085 FLJ31662 HLA-DMA CASC20 SLC19A1 KAZN IRX2-DT LINC01164 RPL7P40 BATF BMP2 FBXO17 ATXN7L1
FDPSP1 PCDHAC1 MTND2P31 FOXN3 OR51A5P MTND5P3 RNA5SP189
